Organism: Homo sapiens
Source: miEAA, miRWalk GO mature

microRNAs (9):
hsa-let-7b-5p hsa-miR-1-3p hsa-miR-155-5p hsa-miR-16-5p hsa-miR-193b-3p hsa-miR-335-5p hsa-miR-34c-5p hsa-miR-375-3p hsa-miR-769-5p

microRNA set: GO0034399 nuclear periphery
